Organism: Homo sapiens
Source: Enrichr library Rare Diseases AutoRIF ARCHS4 Predictions
Set type: genes associated with a disease
Resource: https://amp.pharm.mssm.edu/geneshot/

Genes (200):
ABCB11, ABCB4, ABCG8, ACADVL, ACOX2, ACSM5, ADH1A, ADH4, ADH6, AFM, AGT, AGXT, AGXT2, AKR1C4, ALB, ALDH4A1, AMBP, AMDHD1, ANAPC2, ANG, ANGPTL3, AOX1, AP3D1, APH1A, APOA5,
APOC1, APOC2, APOC3, APOC4-APOC2, APOH, ARG1, ASGR2, ATRN, BAAT, C1R, C1S, C2, C3, C3P1, C4A, C4B, C4BPA, C6, C8A, C8B, C9, CARM1, CD81, CERS2, CFB,
CFH, CFHR2, CFHR3, CFHR4, CFHR5, CLCN7, CLPTM1, CLUH, COL18A1, CPB2, CYP27A1, CYP2C8, CYP2C9, CYP2D6, CYP2E1, CYP4A11, CYP4A22, CYP4F2, CYP8B1, DNM2, DPYS, EPHX1, ERF, F11, F12,
F13B, F2, F7, F9, FGA, FGB, FGG, FGL1, FMO3, FTCD, FURIN, G6PC1, GAA, GAK, GANAB, GJB1, GLUD1, GLYCTK, GNMT, GRINA, GYS2, H6PD, HAO1, HAO2, HGD,
HGFAC, HP, HPD, HPN, HPR, HPX, HSD17B6, INF2, INHBC, INTS1, ITIH1, ITIH3, ITIH4, KNG1, LAMP1, LONP1, MAT1A, MBL2, MGAT1, MGAT4B, MINK1, MOGS, MST1, MTND4P20, NAGLU,
NDST1, NOP9, NR1H4, NR1I2, NUCB1, OAF, OGFR, ORM1, ORM2, OTC, P4HB, PAH, PC, PCK2, PCYT2, PHRF1, PLEKHM2, PLG, PLGLB2, PLXND1, PNPLA6, PON1, POR, PPP1R12C, PPP6R2,
PROC, PRODH2, RAB35, REXO1, RP4-608O15.3, RP5-966M1.6, RRBP1, RUSF1, SAA4, SCAF1, SDF4, SDS, SEC16B, SEC61A1, SEPTIN9, SERPINA1, SERPINA4, SERPINC1, SERPINF2, SLC22A1, SLC22A7, SLC25A47, SLC2A2, SLC38A10, SLC38A3,
SLC39A14, SLC4A2, SLC66A2, SLCO1B1, SMG5, SUPT6H, SURF4, TAOK2, TAT, TDO2, TF, TMEM259, TMEM63B, TMPRSS6, UGT1A3, UGT1A4, UGT2B10, UGT2B4, UGT2B7, UPF1, UROC1, VTN, WDR81, ZC3H7B, ZDHHC5

Set: Pulmonary vein stenosis
